Organism: Homo sapiens
Source: Harmonizome dataset COMPARTMENTS Text-mining Protein Localization Evidence Scores
Set type: cellular component
Association: protein-cellular component associations from automated text-mining of biomedical literature
Measurement: association by text-mining

Genes (10):
- KMT2B (lysine methyltransferase 2B)
- NCOA6 (nuclear receptor coactivator 6)
- SETD1B (SET domain containing 1B, histone lysine methyltransferase)
- SETD1A (SET domain containing 1A, histone lysine methyltransferase)
- KDM6A (lysine demethylase 6A)
- H3-7 (H3.7 histone (putative))
- H3-3A (H3.3 histone A)
- H3-3B (H3.3 histone B)
- ING1 (inhibitor of growth family member 1)
- SIN3A (SIN3 transcription regulator family member A)

Set: mll3/4 complex
A protein complex that can methylate lysine-4 of histone H3, and which contains either of the protein subunits MLL3 or MLL4 in mammals, or equivalent in other species. (Gene Ontology, GO_0044666)
